# FGIN-1-27

Organism: Homo sapiens
Source: DSigDB
Evidence: PubChem bioassay activity

Targets (5):
- CYP2C19 (cytochrome P450 family 2 subfamily C member 19): Potency 3.9811 uM
- CYP3A4 (cytochrome P450 family 3 subfamily A member 4): Potency 2.5119 uM
- DRD1 (dopamine receptor D1)
- GMNN (geminin DNA replication inhibitor): Potency 26.7737 uM
- TDP1 (tyrosyl-DNA phosphodiesterase 1): Potency 9.4411 uM; Potency 10.5931 uM; Potency 12.9953 uM
